Gene list: cellular response to DNA damage stimulus (GO:0006974)
Species: Danio rerio
Database: FishEnrichr library GO Biological Process 2018
Set type: genes annotated to a Gene Ontology biological process

Genes (51):
baz1b bcl2l1 bcl2l10 bcl2l16 bcl6aa brcc3 cep63 chek1 chek2 dot1l hic1 hic2 inip ino80 mastl mms19 mnat1 msh6 nbn pds5a pds5b pnkp prkdc psme4a psme4b
pycard rad17 rad9a rad9b rbm17 rbm24a recql4 recql5 rnf169 rrm2b spata18 timeless topbp1 tp53 tp53bp1 trip12 uba1 uba7 ubr5 wdhd1 wrn yars1 zbtb40 zbtb42 zgc:153993
znf576
